Organism: Homo sapiens
Source: Enrichr library Rare Diseases AutoRIF ARCHS4 Predictions
Set type: genes associated with a disease
Resource: https://amp.pharm.mssm.edu/geneshot/

Genes (200):
NOMO2, SLC4A2, HNRNPUL1, TM9SF4, PRKCSH, NOMO1, SMG5, U2AF2, ISY1-RAB43, MAPKAPK2, TNS3, FBXL19, CYFIP1, LAMB2, AKT1, MEGF8, SLC39A14, PHRF1, DVL3, C8A, CARM1, ARHGEF10L, MYH9, AP3D1, ACTN1,
LRP5, RNF40, NOP9, TPD52L2, STRN4, GCN1, GRN, PLOD1, SZRD1, NACC1, PRRC2A, SEC61A1, ALDH4A1, P4HB, PXDC1, APLP2, CALR, CHPF2, CLPTM1, SEC16A, PRRC2B, TFE3, SCRIB, NOTCH2, GRINA,
EPB41L2, TSPAN4, PPP6R2, SDF4, DAG1, SH3PXD2B, SERPINH1, INPPL1, PC, OGFR, RXRA, AKT1S1, NAGLU, ITGB5, ADIPOR2, BOK, COL18A1, SPTBN1, GNB1, CDC42BPB, KDM5C, SBF1, RAB35, BLTP2, NID1,
NCOR2, RAD23B, PRPF8, NFE2L1, CTNNA1, TMEM63B, ARHGEF17, ERF, ANAPC2, CD81, ARHGEF11, ABCC1, PTK7, MGAT4B, PLXND1, FURIN, FAM168B, SPTAN1, LRP1, GLUD1, ANO6, NACC2, GANAB, MINK1, PIEZO1,
SENP3, POR, TTYH3, FLII, RRBP1, PLEKHM2, ACTN4, INTS1, VAV2, ATRN, PROC, UBR4, CRTAP, SCAF1, SUPT6H, CENPB, MOGS, SLC12A4, FKBP10, TBC1D9B, APH1A, DYNC1H1, CLCN7, WDR81, NUCB1,
HTT, SLC39A7, HUWE1, PLXNA1, DDB1, HDLBP, MMP14, SERPINF2, ASGR2, BAG6, RPTOR, GALNT2, CNOT12, PAH, MGAT1, SORBS3, NECTIN2, KHSRP, CERS2, TLN1, KIF1C, ACIN1, KIRREL1, NIBAN2, RAB5C,
NELFB, LRRC59, NDST1, HS6ST1, MPRIP, H6PD, LASP1, ATXN7L3, ABL1, GAA, CDC42EP1, ARFGAP1, PPP1R12C, GPR107, SURF4, LAMC1, ITIH3, IGF2R, LAMP1, SELENON, A2M, MAT1A, ZDHHC5, FGL1, SNX33,
CIC, UPF1, TAOK2, ATN1, TIMP2, ZC3H7B, MRC2, ARHGAP35, GNS, PLXNB2, C4A, SEPTIN9, MLLT1, ANKRD52, PTMS, MYO1C, EIF4G1, IL13RA1, INF2, CHMP4B, TRIO, GTF3C1, CD276, APP, CLUH

Gene list: Fibular aplasia
